# normal protein localization to kinetochore during mitotic interphase

Organism: Schizosaccharomyces pombe
Source: PomBase single-locus phenotype annotations

A cell phenotype observed in the vegetative growth phase of the life cycle in which the localization of a protein to the kinetochore of a chromosome is normal (i.e. indistinguishable from wild type) during interphase of the mitotic cell cycle.

Genes whose perturbation gives this phenotype (2):
- bub1 (protein kinase Bub1): bub1-deltaGLEBS (partial_amino_acid_deletion, Not assayed or wild type, microscopy) PMID:19680287
- bub3 (mitotic spindle checkpoint WD repeat protein Bub3): bub3delta (deletion, microscopy) PMID:19680287

Identifier: FYPO:0007399
Synonyms: normal protein localisation to kinetochore during interphase during vegetative growth
Parent terms: is a normal protein localization to kinetochore during vegetative growth
